# mitotic DNA replication checkpoint signaling

Organism: Xenopus laevis
Source: Gene Ontology annotations
Aspect: biological process
Evidence codes: IEA electronic annotation; IMP mutant phenotype; ISS sequence or structural similarity

A signal transduction process that contributes to a mitotic DNA replication checkpoint.

Genes annotated directly (5):
- prmt5.S (protein arginine methyltransferase 5 S homeolog): acts upstream of or within, IMP PMID:15583029
- ticrr.S (TOPBP1-interacting checkpoint and replication regulator S homeolog): acts upstream of or within, IEA
- ticrr.L (TOPBP1-interacting checkpoint and replication regulator L homeolog): acts upstream of or within, IEA
- donson.L (downstream neighbor of SON L homeolog): acts upstream of or within, ISS
- wee2.L (WEE2 oocyte meiosis inhibiting kinase L homeolog): acts upstream of or within, IMP PMID:15583029

Identifier: GO:0033314
Synonyms: mitotic cell cycle DNA replication checkpoint; mitotic DNA replication checkpoint; S-M checkpoint; S-M DNA replication checkpoint; signal transduction involved in S-M checkpoint
Parent terms: is a DNA replication checkpoint signaling; is a mitotic DNA integrity checkpoint signaling; is a mitotic G2/M transition checkpoint
